abnormal mesenteric fat pad morphology
Mus musculus (genes given as human orthologs), Harmonizome dataset MPO Gene-Phenotype Associations

any structural anomaly of the encapsulated adipose tissue associated with the mesentery (Mammalian Phenotype Ontology, MP_0008903)

Link: http://www.informatics.jax.org/searches/Phat.cgi?id=MP:0008903
Set type: phenotype
Association: gene-phenotype associations from phenotyping studies of knockout mice
Measurement: association by various assays depending on phenotype

Genes (16):
BSCL2, BUB1B, CIDEC, CSF2, DHCR24, GDF15, IL1R1, LEPR, NPY6RP, OMA1, PHF2, PPARD, PRCP, RLN3, SIK3, SLC30A5
